Organism: Bos taurus
Source: Gene Ontology annotations
Aspect: biological process
Evidence codes: IDA direct assay; IEA electronic annotation; ISS sequence or structural similarity

Genes annotated directly (5):
- AMELX (amelogenin, X-linked): involved in, IDA PMID:10512382
- BMP4 (bone morphogenetic protein 4): involved in, IEA; ISS
- F2R (coagulation factor II thrombin receptor): involved in, ISS; IEA
- SCX (scleraxis bHLH transcription factor): involved in, ISS
- TGFB1 (transforming growth factor beta 1): involved in, IEA; ISS

Genes annotated directly: involved in, IEA (6):
- CREB3L1 (cAMP responsive element binding protein 3 like 1)
- LARP6 (La ribonucleoprotein 6, translational regulator)
- SERPINF2 (serpin family F member 2)
- SUCO (SUN domain containing ossification factor)
- VIM (vimentin)
- WNT4 (Wnt family member 4)

GO term: positive regulation of collagen biosynthetic process
Any process that activates or increases the frequency, rate or extent of the chemical reactions and pathways resulting in the formation of collagen, any of a group of fibrous proteins of very high tensile strength that form the main component of connective tissue in animals.
Identifier: GO:0032967
Synonyms: positive regulation of collagen anabolism; positive regulation of collagen biosynthesis; positive regulation of collagen formation; positive regulation of collagen synthesis
Parent terms: is a positive regulation of biosynthetic process; is a positive regulation of collagen metabolic process; is a regulation of collagen biosynthetic process
Regulates: positively regulates collagen biosynthetic process
